Organism: Xenopus laevis
Source: Gene Ontology annotations
Aspect: biological process
Evidence codes: IEA electronic annotation; ISS sequence or structural similarity

Genes annotated directly (3):
- dad1.S (defender against cell death 1 S homeolog): acts upstream of or within, ISS
- ddost.S (dolichyl-diphosphooligosaccharide--protein glycosyltransferase subunit (non-catalytic) S homeolog): acts upstream of or within, ISS
- b3galnt2.L (beta-1,3-N-acetylgalactosaminyltransferase 2 L homeolog): acts upstream of or within, IEA; ISS

Genes annotated directly: acts upstream of or within, IEA (112):
b4galt4.S, b4galt3l1.L, b3galt2l.6.S, b4galt7.L, st3gal2.S, fut7.L, b3gnt7.L, st6gal2.S, stt3a.L, mgat1.S, st6gal1.L, st3gal6.S, stt3a.S, dpm3.L, pomgnt1.S, fut6.2.L, fut9.L, fut9.S, alg2.L, st8sia4.S, st8sia3.S, b3galt6.L, b3galt6.S, pofut4.L, st6gal2.L,
fut4.S, b3gnt7.S, fut8.S, stt3b.S, b3galt1.L, st6galnac2.S, ext2.S, b4galt5.L, st8sia6.S, b4gat1.L, st3gal5.S, uggt1.L, b3gnt2.S, st3gal4.L, mgat1.L, b4galt2.L, uggt2.S, b4galt3.L, b4galt1.L, st3gal3.S, fut3.L, b4galt3l2.L, b4galt3.S, uggt2.L, abo2.S,
fut8.L, abo2.L, b3galt2l.2.L, st3gal1.S, st8sia4.L, b3galt5l.L, st8sia2.S, b3galt2.L, rpn1.L, ext1.L, b4galt5.S, b3galt2l.7.S, stt3b.L, b4galt7.S, st3gal5.L, st3gal6.L, b4galt1l.L, st3gal8.S, extl3.L, ext2.L, b4galt3l2.S, st6galnac3.L, st8sia3.L, b3galt2l.4.L, ostc.S,
ext1.S, st8sia5.L, st3gal1.L, b4galt6.L, pofut4.S, b3gnt4.L, st6galnac5.L, pofut3.L, b4galt3l1.S, b3galt2l.5.L, b3gnt3.2.L, b3gnt5.L, b3galt1.S, b3gnt5.S, st8sia2.L, b3gnt4.S, b3gnt9.L, b4galt4.L, b4galt2.S, extl3.S, st3gal2.L, fut5.S, b3gnt3.S, b3galt5.2.S, b3gnt2.L,
b4galt1.S, rpn1.S, st6galnac2.L, fut6.S, st8sia1.L, st6galnac6.S, b4galt6.S, st6gal1.S, b3galt4.L, b3galt1l.2.L, st3gal8.L, ostc.L

Further genes annotated to more specific terms (67):
alg10.L alg10.S alg11.L alg13l.L alg14.L alg14.S c1galt1c1.L c1galt1c1.S chst3.L csgalnact1.L csgalnact1.S csgalnact2.L ddost.L dolpp1.L dpagt1.L dpm1.S eogt.L galnt10.L galnt14.L galnt14.S galnt16.L galnt18.L galnt18.S galnt7.L galnt7.S
ganab.L ganab.S glce.L glce.S gxylt1.L gxylt2.L gxylt2.S hs3st1.L hs3st1.S hs3st1l.L hs3st1l.S large1.L large2.L large2.S man1c1.S mgat4a.L mlec.S mogs.L ndst1.L ndst1.S ndst2.L ndst4.S ogt.L pofut1.L pofut2.L
pofut2.S pomgnt2.L pomk.L pomt1.S pomt2.L rft1.L rpn2.L rpn2.S rxylt1.S srd5a3.L srd5a3.S tmtc2.S ttc5.S xxylt1.S xylt1.L xylt1.S xylt2.L

GO term: glycoprotein biosynthetic process
The chemical reactions and pathways resulting in the formation of glycoproteins, a protein that contains covalently bound glycose (i.e. monosaccharide) residues; the glycose occurs most commonly as oligosaccharide or fairly small polysaccharide but occasionally as monosaccharide.
Identifier: GO:0009101
Synonyms: glycoprotein anabolism; glycoprotein biosynthesis; glycoprotein formation; glycoprotein synthesis
Parent terms: is a macromolecule biosynthetic process; is a glycoprotein metabolic process; is a carbohydrate derivative biosynthetic process
Child terms with annotated genes: protein N-linked glycosylation (25); N-glycan processing (7); protein O-linked glycosylation (55); proteoglycan biosynthetic process (25)
